# positive regulation of signal transduction by p53 class mediator (GO:1901798)

Organism: Mus musculus
Source: miEAA, GO Annotations indirect mature

microRNAs (15):
mmu-miR-615-5p, mmu-miR-344d-3p, mmu-miR-3087-3p, mmu-miR-590-3p, mmu-miR-24-3p, mmu-miR-369-3p, mmu-miR-874-3p, mmu-miR-124-3p, mmu-miR-410-3p, mmu-miR-484, mmu-miR-3470b, mmu-miR-374b-5p, mmu-miR-377-3p, mmu-miR-5123, mmu-miR-344e-3p
